Disease: Usher syndrome type 2C
Species: Danio rerio
Database: Alliance of Genome Resources disease annotations
Description: An Usher syndrome type 2 that has material basis in homozygous or compound heterozygous mutation in the ADGRV1 gene on chromosome 5q14.
Identifier: DOID:0110839
Synonyms: USH2C; Usher syndrome IIC; Usher Syndrome, Type IIC
Parent terms: is a digenic disease; is a Usher syndrome type 2
Evidence codes: IEA electronic annotation

Associated genes (4):
- adgrv1 (adhesion G protein-coupled receptor V1): implicated via orthology, IEA based on ADGRV1 (Hsa), Adgrv1 (Mmu)
- pdzd7a (PDZ domain containing 7a): implicated via orthology, IEA based on PDZD7 (Hsa)
- pdzd7b (PDZ domain containing 7b): implicated via orthology, IEA based on PDZD7 (Hsa)
- slc4a7 (solute carrier family 4 member 7): implicated via orthology, IEA based on Slc4a7 (Mmu)
